Organism: Homo sapiens
Source: Alliance of Genome Resources disease annotations
Evidence codes: IAGP association of genotype and phenotype; IEA electronic annotation

Associated genes (1):
- CRYGB (crystallin gamma B): implicated via orthology, IEA based on Crygb (Mmu) | implicated, IAGP

Disease: cataract 39 multiple types
A cataract that has material basis in heterozygous mutation in the CRYGB gene on chromosome 2q34.
Identifier: DOID:0110236
Synonyms: autosomal dominant cataract 39 multiple types; autosomal dominant cataract, multiple types 2; CTRCT39
Parent terms: is a autosomal dominant disease; is a cataract
